# RO3280

Organism: Homo sapiens
Source: DGIdb

Targets (5):
- AR (androgen receptor): DTC
- FER (FER tyrosine kinase): inhibitor; GuideToPharmacology
- PLK1 (polo like kinase 1): inhibitor; GuideToPharmacology
- PPARD (peroxisome proliferator activated receptor delta): DTC
- TTK (TTK protein kinase): inhibitor; GuideToPharmacology
